# dol-P-Man:Man(6)GlcNAc(2)-PP-Dol alpha-1,2-mannosyltransferase activity

Organism: Caenorhabditis elegans
Source: Gene Ontology annotations
Aspect: molecular function
Evidence codes: IEA electronic annotation; ISS sequence or structural similarity

Catalysis of the reaction: an alpha-D-Man-(1->2)-alpha-D-Man-(1->2)-alpha-D-Man-(1->3)-[alpha-D-Man-(1->3)-alpha-D-Man-(1->6)]-beta-D-Man-(1->4)-beta-D-GlcNAc-(1->4)-alpha-D-GlcNAc-diphospho-di-trans,poly-cis-dolichol + a di-trans,poly-cis-dolichyl beta-D-mannosyl phosphate = an alpha-D-Man-(1->2)-alpha-D-Man-(1->2)-alpha-D-Man-(1->3)-[alpha-D-Man-(1->2)-alpha-D-Man-(1->3)-alpha-D-Man-(1->6)]-beta-D-Man-(1->4)-beta-D-GlcNAc-(1->4)-alpha-D-GlcNAc-diphospho-di-trans,poly-cis-dolichol + a di-trans,poly-cis-dolichyl phosphate + H+.

Genes annotated directly (1):
- algn-9 (Alpha-1,2-mannosyltransferase algn-9): enables, IEA; ISS

Identifier: GO:0052926
Parent terms: is a alpha-1,2-mannosyltransferase activity; is a GlcNAc(2)-PP-Dol mannosyltransferase activity
